Organism: Homo sapiens
Source: miEAA, NPInter mature

microRNAs (66):
- hsa-miR-361-3p
- hsa-miR-411-3p
- hsa-miR-3074-3p
- hsa-miR-129-1-3p
- hsa-miR-579-3p
- hsa-miR-545-3p
- hsa-miR-4282
- hsa-miR-92a-1-5p
- hsa-miR-802
- hsa-miR-586
- hsa-miR-369-3p
- hsa-miR-93-3p
- hsa-miR-129-2-3p
- hsa-miR-362-3p
- hsa-miR-135a-5p
- hsa-miR-4269
- hsa-miR-548p
- hsa-miR-379-3p
- hsa-miR-3132
- hsa-miR-107
- hsa-miR-196a-3p
- hsa-miR-25-3p
- hsa-miR-2355-5p
- hsa-miR-337-3p
- hsa-miR-544b
- hsa-miR-148a-3p
- hsa-miR-329-3p
- hsa-miR-4286
- hsa-miR-513a-3p
- hsa-miR-150-3p
- hsa-miR-376a-3p
- hsa-miR-1256
- hsa-miR-1258
- hsa-miR-34a-3p
- hsa-miR-889-3p
- hsa-miR-548s
- hsa-miR-4259
- hsa-miR-302b-3p
- hsa-miR-3065-3p
- hsa-miR-340-3p
- hsa-miR-152-3p
- hsa-miR-92b-3p
- hsa-miR-1200
- hsa-miR-148b-3p
- hsa-miR-588
- hsa-miR-675-3p
- hsa-miR-587
- hsa-miR-128-3p
- hsa-miR-135b-3p
- hsa-miR-200a-3p
- hsa-miR-141-3p
- hsa-miR-302d-3p
- hsa-miR-302a-3p
- hsa-miR-1306-3p
- hsa-miR-4264
- hsa-miR-3187-3p
- hsa-miR-624-3p
- hsa-miR-377-3p
- hsa-miR-938
- hsa-miR-300
- hsa-miR-376b-3p
- hsa-miR-3140-3p
- hsa-miR-103a-2-5p
- hsa-miR-603
- hsa-miR-651-5p
- hsa-miR-196b-3p

microRNA set: RDH10
